Organism: Homo sapiens
Source: DSigDB
Evidence: Therapeutic Target Database

Multitarget (5):
AKT1, AKT2, AKT3, GSK3B, PRKCB

Inhibitor (5):
- AKT1 (AKT serine/threonine kinase 1)
- AKT2 (AKT serine/threonine kinase 2)
- AKT3 (AKT serine/threonine kinase 3)
- GSK3B (glycogen synthase kinase 3 beta)
- PRKCB (protein kinase C beta)

Drug s (5):
- AKT3 (AKT serine/threonine kinase 3)
- PRKCB (protein kinase C beta)
- AKT2 (AKT serine/threonine kinase 2)
- GSK3B (glycogen synthase kinase 3 beta)
- AKT1 (AKT serine/threonine kinase 1)

Compound: Enzastaurin
